# cytoskeletal remodeling (M32.8)

Organism: Homo sapiens
Source: Blood transcription modules (Li and others, 2014)

Genes (10):
- ACIN1 (apoptotic chromatin condensation inducer 1)
- AKT1 (AKT serine/threonine kinase 1)
- AP2M1 (adaptor related protein complex 2 subunit mu 1)
- ATP2A3 (ATPase sarcoplasmic/endoplasmic reticulum Ca2+ transporting 3)
- FLNA (filamin A)
- MAP7D1 (MAP7 domain containing 1)
- SPTAN1 (spectrin alpha, non-erythrocytic 1)
- TGFB1 (transforming growth factor beta 1)
- TLN1 (talin 1)
- ZYX (zyxin)
